Other nitrogenous group oxidoreductases (OXRN)
Drosophila melanogaster, FlyBase gene groups

Identifier: FBgg0001012
Parent terms: subgroup of Oxidoreductases (OXR)

Members (3):
- Cbs (Cystathionine beta-synthase)
- Marc (Mitochondrial amidoxime reducing component)
- Uro (Urate oxidase)
